Gene list: negative regulation of stem cell differentiation (GO:2000737)
Species: Drosophila melanogaster
Database: FlyEnrichr library GO Biological Process GeneRIF
Set type: genes linked to the term through PubMed papers that mention both

Genes (24):
ago apt Atac2 ato brat CycE Dad dan danr dome dpp eya hb hop klu numb p53 piwi Socs36E Stat92E svp Tnks Ubx wdp
